Gene set: Rhabdomyosarcoma alveolar
Species: Homo sapiens
Database: Enrichr library Rare Diseases GeneRIF ARCHS4 Predictions
Set type: genes associated with a disease
Resource: https://www.ncbi.nlm.nih.gov/gene/about-generif

Genes (200):
GALNT2 KPNB1 INCENP VCL SPINDOC POLR2A BCL9L POM121 ACTN4 CNOT3 KHSRP SKI LZTS2 ABCC1 DYNC1H1 FBXL19 RAB35 HNRNPUL1 ERF ANAPC2 PLXNA1 LDB1 NELFB CTNNA1 PTBP1
UPF1 SEC61A1 PRR12 KDM3B GCN1 PRPF8 MPRIP UBR4 GNB1 PABPC4 TMEM63B DAG1 DCAF15 TEAD2 U2AF2 PHRF1 NOP9 SNRNP200 SH3BP5L UBQLN1 TAOK2 VARS1 CNOT12 PRRC2A MLEC
SEC16A NFE2L1 ISY1-RAB43 GATAD2A HNRNPL ATP2A2 SZRD1 NACC1 SMARCD1 ZC3H7B ILF3 CHD4 SSRP1 ACTN1 KDM5C CARM1 MOGS HTT CLUH HNRNPUL2 SCAF1 NUMA1 TRIP12 PRPF19 ATXN2L
FSCN1 KIRREL1 SERPINH1 INPPL1 BCAR1 SCRIB SLC12A4 SEPTIN9 TCF3 GPR107 ANKRD52 CIC KIFC1 HYOU1 SBF1 FLII CNOT1 MAP4 MYH9 HDGF BLTP2 NCOR2 SLC39A7 AKT1 MAPKAP1
DVL3 HUWE1 EEF2 RCC2 CLIC4 TRRAP TLN1 SF1 LMNB1 APP PTPN23 EIF4G1 TRAF7 PBX2 ARHGAP35 GTF2I LMNB2 NDST1 SRRM2 TAF15 WDR82 SMG5 PRKACA GBF1 CDC42BPB
MINK1 DDB1 EIF3B CALR GTF3C1 YBX1 SLC4A2 DIDO1 TRIM28 NEURL4 APH1A COL18A1 INTS1 ATXN7L3 PIEZO1 TPM4 AP3D1 SRCAP STRN4 PTPA HNRNPU FKBP10 UBFD1 PRRC2B PCNX3
MYO1C DLST LAMC1 PIP5K1A PKM CTDSP2 SELENON ZNF865 TTYH3 PRKCSH HDLBP SUPT6H HCFC1 GANAB SENP3 KIF1C LARP1 FUBP3 TCF20 SHC1 FLNA PTPN11 PLCG1 IPO7 HIRA
WDR1 ZDHHC5 UBTF SRF CENPB ZBTB12 SREBF2 LAMB2 YKT6 CHERP LRRC59 PTK7 BAG6 ACIN1 USP19 ATN1 USP5 ABL1 CPSF7 CCAR2 MTA1 NOMO1 FAM168B UBA1 RAD23B
